# axonogenesis involved in innervation

Organism: Gallus gallus
Source: Gene Ontology annotations
Aspect: biological process
Evidence codes: IBA biological aspect of ancestor; IEA electronic annotation; ISS sequence or structural similarity

The neurite development process that generates a long process of a neuron, as it invades a target tissue.

Genes annotated directly (4):
- NPR2 (natriuretic peptide receptor 2): involved in, IEA
- NTRK1 (neurotrophic receptor tyrosine kinase 1): involved in, IEA; ISS
- NPTX1 (neuronal pentraxin 1): involved in, IBA
- ECE1 (endothelin converting enzyme 1): involved in, IEA

Identifier: GO:0060385
Parent terms: is a axonogenesis; part of innervation
